Relations of Homo sapiens TSPYL2 in curated interaction databases, through Pathway Commons

TSPYL2 interacts with ABT1 (IntAct/BioGRID) [PMID 32296183, 33961781]; AEBP2 (IntAct/BioGRID) [PMID 32296183]; APTX (IntAct/BioGRID/HPRD) [PMID 16713569]; BRD1 (BioGRID) [PMID 31753913]; BRD2 (BioGRID) [PMID 31753913]; BRD3 (BioGRID) [PMID 31753913]; C3orf49 (BioGRID) [PMID 33961781]; CASK (BioGRID/HPRD) [PMID 15066269]; CCDC137 (BioGRID) [PMID 33961781]; CCNB1 (BioGRID) [PMID 18591933]; CCNB2 (BioGRID) [PMID 18591933]; CCNF (BioGRID) [PMID 36114006]; CDK1 (BioGRID) [PMID 11395479]; CDK2 (BioGRID/HPRD) [PMID 11395479]; CDK4 (BioGRID) [PMID 11395479]; CEP19 (IntAct/BioGRID) [PMID 32296183]; COIL (IntAct/BioGRID/HPRD) [PMID 16713569]; CREBBP (BioGRID) [PMID 24413569]; CSNK2A1 (IntAct/BioGRID) [PMID 32296183, 32707033, 33961781]; CSNK2A2 (IntAct/BioGRID) [PMID 26186194, 28514442, 32707033, 33961781]; CSNK2B (BioGRID) [PMID 33961781]; CUL3 (BioGRID) [PMID 35563538]; DDX24 (IntAct/BioGRID) [PMID 24981860]; DOT1L (BioGRID) [PMID 35850772]; DYRK1A (IntAct) [PMID 35914814].
TSPYL2 interacts with EEF1A1 (HPRD) [PMID 18649364]; EZH2 (BioGRID) [PMID 27634302]; FGF3 (IntAct/BioGRID) [PMID 28514442, 33961781]; FMR1 (IntAct) [PMID 31413325]; GFI1B (IntAct/BioGRID/HPRD) [PMID 16713569]; GLI4 (BioGRID) [PMID 33961781]; GRIA2 (IntAct/BioGRID) [PMID 26496610]; H2AB2 (BioGRID) [PMID 33961781]; H2AB3 (BioGRID) [PMID 33961781]; H2BC15 (IntAct/BioGRID) [PMID 32296183]; HMGXB4 (IntAct/BioGRID) [PMID 32296183]; HNRNPH1 (BioGRID) [PMID 26760575]; HNRNPL (BioGRID) [PMID 28611215]; INO80B (IntAct/BioGRID) [PMID 32296183]; KDM5C (IntAct/BioGRID) [PMID 26496610]; KMT5B (IntAct/BioGRID) [PMID 32296183]; LMO2 (IntAct/BioGRID) [PMID 32296183]; LNX1 (IntAct/BioGRID) [PMID 32296183]; MAGEA4 (BioGRID) [PMID 33961781]; MAP10 (BioGRID) [PMID 33961781]; MCRS1 (IntAct/BioGRID) [PMID 32296183]; MXD3 (IntAct/BioGRID) [PMID 28514442, 33961781]; NOL12 (IntAct/BioGRID) [PMID 32296183]; NOP53 (IntAct/BioGRID) [PMID 28514442, 32296183, 33961781]; NR3C1 (IntAct) [PMID 20195357].
TSPYL2 interacts with NUP43 (BioGRID) [PMID 37689310]; PHF19 (IntAct/BioGRID) [PMID 32296183]; PRKRA (BioGRID) [PMID 33961781]; PSMD3 (BioGRID) [PMID 21829568]; PSME3 (BioGRID) [PMID 24981860]; RBM15 (IntAct/BioGRID) [PMID 32296183]; RNF151 (IntAct/BioGRID) [PMID 32296183]; RPL13 (BioGRID) [PMID 33961781]; RPL15 (BioGRID) [PMID 33961781]; RPL18A (IntAct/BioGRID) [PMID 28514442, 33961781]; RPL27A (BioGRID) [PMID 33961781]; RPL36 (BioGRID) [PMID 33961781]; RPL4 (BioGRID) [PMID 33961781]; RPL7 (IntAct/BioGRID) [PMID 28514442, 33961781]; RPLP0 (BioGRID) [PMID 33961781]; RPS16 (BioGRID) [PMID 33961781]; RPS25 (IntAct/BioGRID) [PMID 32296183]; SET (IntAct/BioGRID) [PMID 28514442, 33961781]; SIRT6 (BioGRID) [PMID 23240041, 34244565]; SMAD2 (IntAct) [PMID 20195357]; SNIP1 (IntAct/BioGRID) [PMID 32296183]; TBC1D26 (BioGRID) [PMID 32296183]; TBR1 (BioGRID) [PMID 15066269]; THAP3 (BioGRID) [PMID 33961781]; TMA16 (IntAct/BioGRID) [PMID 32296183].
TSPYL2 interacts with TNNT1 (IntAct/BioGRID) [PMID 32296183]; TSPYL1 (IntAct/BioGRID) [PMID 24981860, 28514442, 32296183, 33961781]; TSPYL6 (IntAct/BioGRID) [PMID 24981860, 28514442, 33961781]; XAGE1A (IntAct/BioGRID) [PMID 32296183]; XAGE1B (IntAct/BioGRID) [PMID 32296183]; YAP1 (IntAct/BioGRID) [PMID 35044719]; YEATS4 (IntAct/BioGRID) [PMID 26496610]; ZBTB24 (IntAct/BioGRID) [PMID 32296183]; ZBTB48 (IntAct/BioGRID) [PMID 32296183]; ZC3H18 (IntAct/BioGRID) [PMID 28514442, 33961781]; ZCCHC10 (BioGRID) [PMID 33961781]; ZFP1 (IntAct/BioGRID) [PMID 32296183]; ZFP91 (BioGRID) [PMID 32296183, 36090681]; ZMYND8 (IntAct/BioGRID) [PMID 24981860, 26496610, 31753913]; ZNF280C (IntAct/BioGRID) [PMID 32296183]; ZNF286A (IntAct/BioGRID) [PMID 32296183]; ZNF324B (IntAct/BioGRID) [PMID 28514442, 33961781]; ZNF329 (IntAct/BioGRID) [PMID 32296183]; ZNF467 (BioGRID) [PMID 33961781]; ZNF524 (IntAct/BioGRID) [PMID 32296183]; ZNF687 (IntAct/BioGRID) [PMID 24981860, 26496610, 32296183]; ZNF775 (IntAct/BioGRID) [PMID 32296183]; ZNF835 (IntAct/BioGRID) [PMID 32296183].